Set: broad limb buds
Species: Mus musculus (genes given as human orthologs)
Database: Harmonizome dataset MPO Gene-Phenotype Associations
Description: increased anterior-posterior width of the mesenchymal outgrowth on the lateral trunk of the embryo that develops into the limbs (Mammalian Phenotype Ontology, MP_0004574)
Link: http://www.informatics.jax.org/searches/Phat.cgi?id=MP:0004574
Set type: phenotype
Association: gene-phenotype associations from phenotyping studies of knockout mice
Measurement: association by various assays depending on phenotype

Genes (7):
TMEM107, INTU, SMO, IFT88, FGFR1, RPGRIP1L, BMP7
